Organism: Mus musculus
Source: Alliance of Genome Resources curated wild-type expression
Aspect: anatomical structure

Genes expressed here (10):
- Adgrl2 (adhesion G protein-coupled receptor L2): (TS22, knock-in reporter) PMID:42105753
- Col28a1 (collagen, type XXVIII, alpha 1): (TS28, immunohistochemistry) PMID:20830809
- Dag1 (dystroglycan 1): (TS27, immunohistochemistry) PMID:12843252
- Egr2 (early growth response 2): (TS21, RNA in situ) PMID:17971221; (TS19, RNA in situ) PMID:17971221
- Itgb4 (integrin beta 4): (TS27, immunohistochemistry) PMID:12843252
- Mbp (myelin basic protein): (TS27, immunohistochemistry) PMID:12843252
- Nefh (neurofilament, heavy polypeptide): (TS28, immunohistochemistry) PMID:20830809
- Sema3b (sema domain, immunoglobulin domain (Ig), short basic domain, secreted, (semaphorin) 3B): (TS20, RNA in situ) PMID:17971221
- Sncg (synuclein, gamma): (TS27, immunohistochemistry) PMID:14585981
- Synm (synemin, intermediate filament protein): (TS27, immunohistochemistry) PMID:16817202; (TS25, immunohistochemistry) PMID:16817202; 2 more

Structure: spinal nerve dorsal root
Identifier: EMAPA:36718
Parent terms: is a spinal nerve root; part of segmental spinal nerve
